# CDH6

Organism: Homo sapiens
Source: miEAA, miRTarBase mature

microRNAs (50):
hsa-miR-1233-5p, hsa-miR-1252-5p, hsa-miR-125a-3p, hsa-miR-128-3p, hsa-miR-155-5p, hsa-miR-194-3p, hsa-miR-216a-3p, hsa-miR-223-5p, hsa-miR-27a-3p, hsa-miR-27b-3p, hsa-miR-297, hsa-miR-302f, hsa-miR-30c-1-3p, hsa-miR-30c-2-3p, hsa-miR-3185, hsa-miR-33a-5p, hsa-miR-33b-5p, hsa-miR-342-5p, hsa-miR-3680-3p, hsa-miR-3681-3p, hsa-miR-3934-5p, hsa-miR-4511, hsa-miR-4533, hsa-miR-4651, hsa-miR-4664-5p,
hsa-miR-4747-5p, hsa-miR-510-5p, hsa-miR-511-3p, hsa-miR-512-5p, hsa-miR-5196-5p, hsa-miR-567, hsa-miR-574-5p, hsa-miR-608, hsa-miR-6731-5p, hsa-miR-6737-5p, hsa-miR-6742-5p, hsa-miR-6747-5p, hsa-miR-6748-5p, hsa-miR-6756-5p, hsa-miR-6766-5p, hsa-miR-6778-5p, hsa-miR-6788-5p, hsa-miR-6812-5p, hsa-miR-6819-5p, hsa-miR-6867-5p, hsa-miR-6878-5p, hsa-miR-7-1-3p, hsa-miR-764, hsa-miR-8085, hsa-miR-92a-2-5p
